# transcription elongation by RNA polymerase II

Organism: Candidozyma auris
Source: Gene Ontology annotations
Aspect: biological process
Evidence codes: IEA electronic annotation

The extension of an RNA molecule after transcription pausing and promoter clearance at an RNA polymerase II promoter by the addition of ribonucleotides catalyzed by RNA polymerase II.

Genes annotated directly (3):
- B9J08_004402: acts upstream of or within, IEA
- B9J08_003861: acts upstream of or within, IEA
- B9J08_004980: acts upstream of or within, IEA

Further genes annotated to more specific terms (1):
B9J08_001557

Identifier: GO:0006368
Synonyms: RNA elongation from Pol II promoter; transcription elongation by RNA polymerase II promoter; transcription elongation from RNA polymerase II promoter
Parent terms: is a DNA-templated transcription elongation; part of transcription by RNA polymerase II
Child terms with annotated genes: transcription elongation-coupled chromatin remodeling (3)
